Disease: immunodeficiency 12
Species: Rattus norvegicus
Database: Alliance of Genome Resources disease annotations
Description: A combined immunodeficiency characterized by decreased titers of specific antibodies and impaired T cells proliferative responses to mitogens that has material basis in homozygous or compound heterozygous mutation in the MALT1 gene on chromosome 18q21.32.
Identifier: DOID:0111988
Synonyms: combined immunodeficiency due to MALT1 deficiency; IMD12
Parent terms: is a autosomal recessive disease; is a combined immunodeficiency
Evidence codes: IEA electronic annotation

Associated genes (1):
- Malt1 (MALT1 paracaspase): implicated via orthology, IEA based on MALT1 (Hsa)
